Malignant neoplasm of muscle
Homo sapiens, DisGeNET, all sources

UMLS: C0684743
Class: Neoplastic Process

Score below 0.1, mostly text-mined (8):
IGF1R, CCN3, PAX3, PLXNA1, RPL10, SIX1, TNF, ZBTB5
